# sensitive to magnesium chloride (part 1 of 2)

Organism: Schizosaccharomyces pombe
Source: PomBase single-locus phenotype annotations

A phenotype observed in the vegetative growth phase of the life cycle in which cells show increased sensitivity to magnesium chloride. Cells stop growing (and may die) at a concentration of magnesium chloride that allows wild type cells to grow.

Genes whose perturbation gives this phenotype (644):
- abo1: abo1delta (deletion, cell growth assay) PMID:37787768
- abz2: abz2delta (deletion, cell growth assay) PMID:37787768
- acb1: acb1delta (deletion, cell growth assay) PMID:37787768
- ace2: ace2delta (deletion, cell growth assay) PMID:37787768
- ach1: ach1delta (deletion, cell growth assay) PMID:37787768
- ada2: ada2delta (deletion, cell growth assay) PMID:37787768
- ade10: ade10delta (deletion, cell growth assay) PMID:37787768
- ade2: ade2delta (deletion, cell growth assay) PMID:37787768
- ade4 (amidophosphoribosyltransferase Ade4): ade4delta (deletion, cell growth assay) PMID:37787768
- ade5: ade5delta (deletion, cell growth assay) PMID:37787768
- ade7: ade7delta (deletion, cell growth assay) PMID:37787768
- ade8: ade8delta (deletion, cell growth assay) PMID:37787768
- adh1: adh1delta (deletion, cell growth assay) PMID:37787768
- aim21: aim21delta (deletion, cell growth assay) PMID:37787768
- aim22: aim22delta (deletion, cell growth assay) PMID:37787768
- ain1: ain1delta (deletion, cell growth assay) PMID:37787768
- aip1 (actin cortical patch component Aip1): aip1delta (deletion, cell growth assay) PMID:37787768
- air1 (TRAMP complex zinc knuckle subunit Air1): air1delta (deletion, cell growth assay) PMID:37787768
- alg14: alg14delta (deletion, cell growth assay) PMID:37787768
- alg3: alg3delta (deletion, cell growth assay) PMID:37787768
- alg5: alg5delta (deletion, cell growth assay) PMID:37787768
- alg6: alg6delta (deletion, cell growth assay) PMID:37787768
- alg8: alg8delta (deletion, cell growth assay) PMID:37787768
- alm1 (nucleoporin Alm1): alm1delta (deletion, cell growth assay) PMID:37787768
- alp31: alp31delta (deletion, cell growth assay) PMID:37787768
- alp7: alp7delta (deletion, cell growth assay) PMID:37787768
- amo1: amo1delta (deletion, cell growth assay) PMID:37787768
- ani1: ani1delta (deletion, cell growth assay) PMID:37787768
- apl2: apl2delta (deletion, cell growth assay) PMID:37787768
- apl4 (AP-1 complex subunit gamma): apl4delta (deletion, cell growth assay) PMID:37787768
- apq12: apq12delta (deletion, cell growth assay) PMID:37787768
- arb1: arb1delta (deletion, cell growth assay) PMID:37787768
- arb2: arb2delta (deletion, cell growth assay) PMID:37787768
- are2: are2delta (deletion, cell growth assay) PMID:37787768
- arg12 (argininosuccinate synthase): arg12delta (deletion, cell growth assay) PMID:37787768
- arg5 (arginine specific carbamoyl-phosphate synthase subunit Arg5): arg5delta (deletion, cell growth assay) PMID:37787768
- arg6: arg6delta (deletion, cell growth assay) PMID:37787768
- arp5: arp5delta (deletion, cell growth assay) PMID:37787768
- arp8: arp8delta (deletion, cell growth assay) PMID:37787768
- art1: art1delta (deletion, cell growth assay) PMID:37787768
- arv1: arv1delta (deletion, cell growth assay) PMID:37787768
- asc1 (methionyl and glutamyl-tRNA synthetase cofactor): asc1delta (deletion, cell growth assay) PMID:37787768
- ash2: ash2delta (deletion, cell growth assay) PMID:37787768
- asp1: asp1delta (deletion, cell growth assay) PMID:37787768
- atd1: atd1delta (deletion, cell growth assay) PMID:37787768
- atf1: atf1delta (deletion, cell growth assay) PMID:37787768
- atg44: atg44delta (deletion, cell growth assay) PMID:37787768
- ath1: ath1delta (deletion, cell growth assay) PMID:37787768
- atp10: atp10delta (deletion, cell growth assay) PMID:37787768
- atp11 (F1-ATPase chaperone Atp11): atp11delta (deletion, cell growth assay) PMID:37787768
- atp12 (F1-ATPase chaperone Atp12): atp12delta (deletion, cell growth assay) PMID:37787768
- atp16: atp16delta (deletion, cell growth assay) PMID:37787768
- atp17: atp17delta (deletion, cell growth assay) PMID:37787768
- atp23: atp23delta (deletion, cell growth assay) PMID:37787768
- atp25: atp25delta (deletion, cell growth assay) PMID:37787768
- atp4: atp4delta (deletion, cell growth assay) PMID:37787768
- atp7: atp7delta (deletion, cell growth assay) PMID:37787768
- bcs1: bcs1delta (deletion, cell growth assay) PMID:37787768
- bdf1: bdf1delta (deletion, cell growth assay) PMID:37787768
- bot1 (mitochondrial ribosomal protein subunit S45): bot1delta (deletion, cell growth assay) PMID:37787768
- bst1: bst1delta (deletion, cell growth assay) PMID:37787768
- btf3 (nascent polypeptide-associated complex beta subunit): btf3delta (deletion, cell growth assay) PMID:37787768
- caa1: caa1delta (deletion, cell growth assay) PMID:37787768
- cap1 (adenylyl cyclase-associated protein Cap1): cap1delta (deletion, cell growth assay) PMID:37787768
- cay1: cay1delta (deletion, cell growth assay) PMID:37787768
- cbf11: cbf11delta (deletion, cell growth assay) PMID:37787768
- cbp7: cbp7delta (deletion, cell growth assay) PMID:37787768
- ccc2: ccc2delta (deletion, cell growth assay) PMID:37787768
- cch1: cch1delta (deletion, cell growth assay) PMID:37787768
- cdc7: cdc7-i10 (partial_amino_acid_deletion, Not assayed or wild type, cell growth assay) PMID:12354095
- cdc73: cdc73delta (deletion, cell growth assay) PMID:37787768
- cdt2: cdt2delta (deletion, cell growth assay) PMID:37787768
- cgi121: cgi121delta (deletion, cell growth assay) PMID:37787768
- cho1 (phosphatidyl-N-dimethylethanolamine N-methyltransferase): cho1delta (deletion, cell growth assay) PMID:37787768
- cho2: cho2delta (deletion, cell growth assay) PMID:37787768
- chp1 (heterochromatin (HP1) family chromodomain protein Chp1): chp1delta (deletion, cell growth assay) PMID:37787768
- cid14: cid14delta (deletion, cell growth assay) PMID:37787768
- cis4: cis4-1 (unknown, Not assayed or wild type, cell growth assay) PMID:22848669; cis4delta (deletion, cell growth assay) PMID:37787768
- ckb1: ckb1delta (deletion, cell growth assay) PMID:37787768
- ckk2: ckk2delta (deletion, cell growth assay) PMID:37787768
- clg1: clg1delta (deletion, cell growth assay) PMID:37787768
- clr4 (histone lysine H3-K9 methyltransferase (Suv39) Clr4): clr4delta (deletion, cell growth assay) PMID:37787768
- coa2: coa2delta (deletion, cell growth assay) PMID:37787768
- coa3: coa3delta (deletion, cell growth assay) PMID:37787768
- coq10: coq10delta (deletion, cell growth assay) PMID:37787768
- coq11: coq11delta (deletion, cell growth assay) PMID:37787768
- coq12: coq12delta (deletion, cell growth assay) PMID:37787768
- coq4: coq4delta (deletion, cell growth assay) PMID:37787768
- coq5: coq5delta (deletion, cell growth assay) PMID:37787768
- coq6 (monooxygenase Coq6): coq6delta (deletion, cell growth assay) PMID:37787768
- coq7 (ubiquinone biosynthesis protein Coq7): coq7delta (deletion, cell growth assay) PMID:37787768
- coq8: coq8delta (deletion, cell growth assay) PMID:37787768
- coq9: coq9delta (deletion, cell growth assay) PMID:37787768
- cox16: cox16delta (deletion, cell growth assay) PMID:37787768
- cox17: cox17delta (deletion, cell growth assay) PMID:37787768
- cox19: cox19delta (deletion, cell growth assay) PMID:37787768
- cox4 (cytochrome c oxidase subunit IV): cox4delta (deletion, cell growth assay) PMID:37787768
- cox5: cox5delta (deletion, cell growth assay) PMID:37787768
- cpc2: cpc2delta (deletion, cell growth assay) PMID:37787768
- cph1: cph1delta (deletion, cell growth assay) PMID:37787768
- csc1: csc1delta (deletion, cell growth assay) PMID:37787768
- csc3: csc3delta (deletion, cell growth assay) PMID:37787768
- csc4: csc4delta (deletion, cell growth assay) PMID:37787768
- csi1: csi1delta (deletion, cell growth assay) PMID:37787768
- csm1 (microtubule-site clamp monopolin complex subunit Csm1/Pcs1): csm1delta (deletion, cell growth assay) PMID:37787768
- css1: css1delta (deletion, cell growth assay) PMID:37787768
- ctp1 (CtIP family endonuclease): ctp1delta (deletion, cell growth assay) PMID:37787768
- ctr4: ctr4delta (deletion, cell growth assay) PMID:37787768
- ctr6: ctr6delta (deletion, cell growth assay) PMID:37787768
- cuf1: cuf1delta (deletion, cell growth assay) PMID:37787768
- cul4: cul4delta (deletion, cell growth assay) PMID:37787768
- cwf12 (protein Cwf12): cwf12delta (deletion, cell growth assay) PMID:37787768
- cwf14: cwf14delta (deletion, cell growth assay) PMID:37787768
- cwf29: cwf29delta (deletion, cell growth assay) PMID:37787768
- cyb502: cyb502delta (deletion, cell growth assay) PMID:37787768
- cyp9: cyp9delta (deletion, cell growth assay) PMID:37787768
- cys11: cys11delta (deletion, cell growth assay) PMID:37787768
- cys2: cys2delta (deletion, cell growth assay) PMID:37787768
- cyt1: cyt1delta (deletion, cell growth assay) PMID:37787768
- dad1: dad1delta (deletion, cell growth assay) PMID:37787768
- dad2: dad2delta (deletion, cell growth assay) PMID:37787768
- dad3: dad3delta (deletion, cell growth assay) PMID:37787768
- dbp7: dbp7delta (deletion, cell growth assay) PMID:37787768
- dbr1: dbr1delta (deletion, cell growth assay) PMID:37787768
- ddb1: ddb1delta (deletion, cell growth assay) PMID:37787768
- deg1: deg1delta (deletion, cell growth assay) PMID:37787768
- dep1: dep1delta (deletion, cell growth assay) PMID:37787768
- dhm1: dhm1delta (deletion, cell growth assay) PMID:37787768
- dhm2: dhm2delta (deletion, cell growth assay) PMID:37787768
- dia4: dia4delta (deletion, cell growth assay) PMID:37787768
- did4: did4delta (deletion, cell growth assay) PMID:37787768
- dma1: dma1delta (deletion, cell growth assay) PMID:37787768
- dml1: dml1delta (deletion, cell growth assay) PMID:37787768
- dnt1: dnt1delta (deletion, cell growth assay) PMID:37787768
- dph2: dph2delta (deletion, cell growth assay) PMID:37787768
- dph3: dph3delta (deletion, cell growth assay) PMID:37787768
- dpp1: dpp1delta (deletion, cell growth assay) PMID:37787768
- dri1: dri1delta (deletion, cell growth assay) PMID:37787768
- dss1: dss1delta (deletion, cell growth assay) PMID:37787768
- duo1: duo1delta (deletion, cell growth assay) PMID:37787768
- eca39: eca39delta (deletion, cell growth assay) PMID:37787768
- ecm33: ecm33-fgtI (partial_nucleotide_deletion, Not assayed or wild type, cell growth assay) PMID:22848669; ecm33delta (deletion, cell growth assay) PMID:22848669; ecm33-fgtK (partial_nucleotide_deletion, Not assayed or wild type, cell growth assay) PMID:22848669; 4 more
- efr3: efr3delta (deletion, cell growth assay) PMID:37787768
- elf1: elf1delta (deletion, cell growth assay) PMID:37787768
- elp2: elp2delta (deletion, cell growth assay) PMID:37787768
- elp3 (elongator complex histone acetyltransferase subunit Elp3): elp3delta (deletion, cell growth assay) PMID:37787768
- elp4: elp4delta (deletion, cell growth assay) PMID:37787768
- elp5: elp5delta (deletion, cell growth assay) PMID:37787768
- emc1: emc1delta (deletion, cell growth assay) PMID:37787768
- emc6: emc6delta (deletion, cell growth assay) PMID:37787768
- emc7: emc7delta (deletion, cell growth assay) PMID:37787768
- eme1: eme1delta (deletion, cell growth assay) PMID:37787768
- emp46: emp43-CC1delta (partial_amino_acid_deletion, Not assayed or wild type, cell growth assay) PMID:41203586; emp43-KYLS4 (amino_acid_insertion, Not assayed or wild type, cell growth assay) PMID:41203586; emp43-CC3delta (partial_amino_acid_deletion, Not assayed or wild type, cell growth assay) PMID:41203586; 6 more
- emr1: emr1delta (deletion, cell growth assay) PMID:37787768
- eno101: eno101delta (deletion, cell growth assay) PMID:37787768
- ent3: ent3delta (deletion, cell growth assay) PMID:37787768
- erd2: erd2delta (deletion, cell growth assay) PMID:37787768
- erg28: erg28delta (deletion, cell growth assay) PMID:37787768
- erm1 (metallopeptidase 1): erm1delta (deletion, cell growth assay) PMID:37787768
- erp2: erp2delta (deletion, cell growth assay) PMID:37787768
- erp5: erp5delta (deletion, cell growth assay) PMID:37787768
- etr1: etr1delta (deletion, cell growth assay) PMID:37787768
- fab1: fab1delta (deletion, cell growth assay) PMID:37787768
- fbh1: fbh1delta (deletion, cell growth assay) PMID:37787768
- fft3: fft3delta (deletion, cell growth assay) PMID:37787768
- fhl1: fhl1delta (deletion, cell growth assay) PMID:37787768
- fic1: fic1delta (deletion, cell growth assay) PMID:37787768
- fim1: fim1delta (deletion, cell growth assay) PMID:37787768
- fio1: fio1delta (deletion, cell growth assay) PMID:37787768
- fkh2: fkh2delta (deletion, cell growth assay) PMID:37787768
- flx1: flx1delta (deletion, cell growth assay) PMID:37787768
- for3: for3delta (deletion, cell growth assay) PMID:37787768
- frg1: frg1delta (deletion, cell growth assay) PMID:37787768
- fsf1: fsf1delta (deletion, cell growth assay) PMID:37787768
- fsv1: fsv1delta (deletion, cell growth assay) PMID:33788833; stx8deltaSN (partial_amino_acid_deletion, Not assayed or wild type, cell growth assay) PMID:33788833
- fzo1: fzo1delta (deletion, cell growth assay) PMID:37787768
- gar2: gar2delta (deletion, cell growth assay) PMID:37787768
- gcn3: gcn3delta (deletion, cell growth assay) PMID:37787768
- gcn5: gcn5delta (deletion, cell growth assay) PMID:37787768
- gcs1: gcs1delta (deletion, cell growth assay) PMID:37787768
- gem1: gem1delta (deletion, cell growth assay) PMID:37787768
- get1: get1delta (deletion, cell growth assay) PMID:37787768
- get3: get3delta (deletion, cell growth assay) PMID:37787768
- ght5: ght5delta (deletion, cell growth assay) PMID:37787768
- ght8: ght8delta (deletion, cell growth assay) PMID:37787768
- gid2: gid2delta (deletion, cell growth assay) PMID:37787768
- git1: git1delta (deletion, cell growth assay) PMID:37787768
- gmh5 (alpha-1,2-galactosyltransferase): gmh5delta (deletion, cell growth assay) PMID:37787768
- gon7: gon7delta (deletion, cell growth assay) PMID:37787768
- gpd1: gpd1delta (deletion, cell growth assay) PMID:37787768
- gpd2: gpd2delta (deletion, cell growth assay) PMID:37787768
- grn1: grn1delta (deletion, cell growth assay) PMID:37787768
- grx3 (CIA machinery monothiol glutaredoxin Grx3): grx3delta (deletion, cell growth assay) PMID:37787768
- grx5: grx5delta (deletion, cell growth assay) PMID:37787768
- gtr1: gtr1delta (deletion, cell growth assay) PMID:37787768
- hal3: hal3delta (deletion, cell growth assay) PMID:37787768
- hem14: hem14delta (deletion, cell growth assay) PMID:37787768
- hhp1: hhp1delta (deletion, cell growth assay) PMID:37787768
- hhp2: hhp2delta (deletion, cell growth assay) PMID:37787768
- hip3: hip3delta (deletion, cell growth assay) PMID:37787768
- hip4: hip4delta (deletion, cell growth assay) PMID:37787768
- his1: his1delta (deletion, cell growth assay) PMID:37787768
- his2: his2delta (deletion, cell growth assay) PMID:37787768
- his3: his3delta (deletion, cell growth assay) PMID:37787768
- his5: his5delta (deletion, cell growth assay) PMID:37787768
- his6: his6delta (deletion, cell growth assay) PMID:37787768
- hit1: hit1delta (deletion, cell growth assay) PMID:37787768
- hmt2: hmt2delta (deletion, cell growth assay) PMID:37787768
- hnt1: hnt1delta (deletion, cell growth assay) PMID:37787768
- hom6: hom6delta (deletion, cell growth assay) PMID:37787768
- hot15: hot15delta (deletion, cell growth assay) PMID:37787768
- hpz2: hpz2delta (deletion, cell growth assay) PMID:37787768
- hrr1: hrr1delta (deletion, cell growth assay) PMID:37787768
- hus5 (small ubiquitin-like modifier-conjugating enzyme Hus5): hus5delta (deletion, cell growth assay) PMID:37787768
- hva22: hva22delta (deletion, cell growth assay) PMID:37787768
- idh1: idh1delta (deletion, cell growth assay) PMID:37787768
- ies6: ies6delta (deletion, cell growth assay) PMID:37787768
- ifh1: crf1delta (deletion, cell growth assay) PMID:37787768
- ilv1: ilv1delta (deletion, cell growth assay) PMID:37787768
- ilv3: ilv3delta (deletion, cell growth assay) PMID:37787768
- ilv5: ilv5delta (deletion, cell growth assay) PMID:37787768
- imp1: imp1delta (deletion, cell growth assay) PMID:37787768
- imp2: imp2-c3 (nucleotide_mutation, Not assayed or wild type, cell growth assay) PMID:41203586; imp2delta (deletion, cell growth assay) PMID:37787768
- int6: int6delta (deletion, cell growth assay) PMID:37787768
- irc6: irc6delta (deletion, cell growth assay) PMID:37787768
- isu1: isu1delta (deletion, cell growth assay) PMID:37787768
- jac1: jac1delta (deletion, cell growth assay) PMID:37787768
- kap113: kap113delta (deletion, cell growth assay) PMID:37787768
- kgd1: kgd1delta (deletion, cell growth assay) PMID:37787768
- kgd2 (dihydrolipoyllysine-residue succinyltransferase): kgd2delta (deletion, cell growth assay) PMID:37787768
- kin1: kin1delta (deletion, cell growth assay) PMID:37787768
- klp5: klp5delta (deletion, cell growth assay) PMID:37787768
- klp6: klp6delta (deletion, cell growth assay) PMID:37787768
- knh2: knh2delta (deletion, cell growth assay) PMID:37787768
- kri1: kri1delta (deletion, cell growth assay) PMID:37787768
- kti12: kti12delta (deletion, cell growth assay) PMID:37787768
- laf1: laf1delta (deletion, cell growth assay) PMID:37787768
- lat1: lat1delta (deletion, cell growth assay) PMID:37787768
- les1: les1delta (deletion, cell growth assay) PMID:37787768
- leu1: leu1delta (deletion, cell growth assay) PMID:37787768
- leu2: leu2delta (deletion, cell growth assay) PMID:37787768
- leu3: leu3delta (deletion, cell growth assay) PMID:37787768
- leu5: leu5delta (deletion, cell growth assay) PMID:37787768
- lip2: lip2delta (deletion, cell growth assay) PMID:37787768
- liz1: liz1delta (deletion, cell growth assay) PMID:37787768
- lon1: lon1delta (deletion, cell growth assay) PMID:37787768
- loz1: loz1delta (deletion, cell growth assay) PMID:37787768
- lsc1: lsc1delta (deletion, cell growth assay) PMID:37787768
- lsm1: lsm1delta (deletion, cell growth assay) PMID:37787768
- ltc1: ltc1delta (deletion, cell growth assay) PMID:37787768
- lys1 (aminoadipate-semialdehyde dehydrogenase): lys1delta (deletion, cell growth assay) PMID:37787768
- lys12: lys12delta (deletion, cell growth assay) PMID:37787768
- lys2: lys2delta (deletion, cell growth assay) PMID:37787768
- lys4: lys4delta (deletion, cell growth assay) PMID:37787768
- maa1: maa1delta (deletion, cell growth assay) PMID:37787768
- mce1: mce1delta (deletion, cell growth assay) PMID:37787768
- mcl1: mcl1delta (deletion, cell growth assay) PMID:37787768
- mde4: mde4delta (deletion, cell growth assay) PMID:37787768
- mdv1 (CCR4-Not complex subunit Caf4/Mdv1): mdv1delta (deletion, cell growth assay) PMID:37787768
- med13: med13delta (deletion, cell growth assay) PMID:37787768
- med18: sep11-556 (unknown, Not assayed or wild type, cell growth assay) PMID:10392445; med18delta (deletion, cell growth assay) PMID:37787768
- med20: med20delta (deletion, cell growth assay) PMID:37787768
- med31: sep10-412 (unknown, Not assayed or wild type, cell growth assay) PMID:10392445
- med6: med6delta (deletion, cell growth assay) PMID:37787768
- med8: sep15-598 (unknown, Not assayed or wild type, cell growth assay) PMID:10392445
- met1: met1delta (deletion, cell growth assay) PMID:37787768
- met10: met10delta (deletion, cell growth assay) PMID:37787768
- met11: met11delta (deletion, cell growth assay) PMID:37787768
- met16: met16delta (deletion, cell growth assay) PMID:37787768
- met3: met3delta (deletion, cell growth assay) PMID:37787768
- met6: met6delta (deletion, cell growth assay) PMID:37787768
- met8: met8delta (deletion, cell growth assay) PMID:37787768
- meu22: meu22delta (deletion, cell growth assay) PMID:37787768
- meu29: meu29delta (deletion, cell growth assay) PMID:37787768
- mga2: mga2delta (deletion, cell growth assay) PMID:37787768
- mgr2: mgr2delta (deletion, cell growth assay) PMID:37787768
- mhf1: mhf1delta (deletion, cell growth assay) PMID:37787768
- mhf2: mhf2delta (deletion, cell growth assay) PMID:37787768
- mid1: mid1delta (deletion, cell growth assay) PMID:37787768
- mim1: mim1delta (deletion, cell growth assay) PMID:37787768
- mmd1: mmd1delta (deletion, cell growth assay) PMID:37787768
- mme1: mme1delta (deletion, cell growth assay) PMID:37787768
- mmp1: mmp1delta (deletion, cell growth assay) PMID:37787768
- mmp2: mmp2delta (deletion, cell growth assay) PMID:37787768
- mms1: mms1delta (deletion, cell growth assay) PMID:37787768
- mpa1: mpa1delta (deletion, cell growth assay) PMID:37787768
- mpc2: mpc2delta (deletion, cell growth assay) PMID:37787768
- mre11: mre11delta (deletion, cell growth assay) PMID:37787768
- mrf1: mrf1delta (deletion, cell growth assay) PMID:37787768
- mrh5: mrh5delta (deletion, cell growth assay) PMID:37787768
- mrpl1: mrpl1delta (deletion, cell growth assay) PMID:37787768
- mrpl50: mrpl50delta (deletion, cell growth assay) PMID:37787768
- mrs2: mrs2delta (deletion, cell growth assay) PMID:37787768
- mss1: mss1delta (deletion, cell growth assay) PMID:37787768
- mss116: mss116delta (deletion, cell growth assay) PMID:37787768
- mtd1: mtd1delta (deletion, cell growth assay) PMID:37787768
- mtf2: mtf2delta (deletion, cell growth assay) PMID:37787768
- mti2: mti2delta (deletion, cell growth assay) PMID:37787768
- mtl2: mtl2delta (deletion, cell growth assay) PMID:37787768
- mto1: mto1delta (deletion, cell growth assay) PMID:37787768
- mto2 (gamma tubulin complex linker Mto2): mto2delta (deletion, cell growth assay) PMID:37787768
- mtq2: mtq2delta (deletion, cell growth assay) PMID:37787768
- mtx1: mtx1delta (deletion, cell growth assay) PMID:37787768
- mug113: mug113delta (deletion, cell growth assay) PMID:37787768
- mug72: mug72delta (deletion, cell growth assay) PMID:37787768
- mus7 (DNA repair protein Mus7/Mms22): mus7delta (deletion, cell growth assay) PMID:37787768
- myo52: myo52delta (deletion, cell growth assay) PMID:37787768
- myp2 (Myo3-like myosin II heavy chain myp2): myp2delta (deletion, cell growth assay) PMID:37787768
- nat2: nat2delta (deletion, cell growth assay) PMID:37787768
- nbs1: nbs1delta (deletion, cell growth assay) PMID:37787768
- nce103: nce103delta (deletion, cell growth assay) PMID:37787768
- nem1 (Nem1-Spo7 phosphatase complex catalytic subunit Nem1): nem1delta (deletion, cell growth assay) PMID:37787768
- nem2: nem2delta (deletion, cell growth assay) PMID:37787768
- new20: new20delta (deletion, cell growth assay) PMID:37787768
- new25: new25delta (deletion, cell growth assay) PMID:37787768
- ngg1: ngg1delta (deletion, cell growth assay) PMID:37787768
- nif1: nif1delta (deletion, cell growth assay) PMID:37787768
- nop16: nop16delta (deletion, cell growth assay) PMID:37787768
- nop52: nop52delta (deletion, cell growth assay) PMID:37787768
- npp106: npp106delta (deletion, cell growth assay) PMID:37787768
- npr2: npr2delta (deletion, cell growth assay) PMID:37787768
- nup40: nup40delta (deletion, cell growth assay) PMID:37787768
- nur1: nur1delta (deletion, cell growth assay) PMID:37787768
- nus1: nus1delta (deletion, cell growth assay) PMID:37787768

Identifier: FYPO:0006836
Synonyms: hypersensitive to magnesium chloride; sensitive to magnesium chloride during vegetative growth; sensitive to MgCl2
Parent terms: is a increased sensitivity to chemical during vegetative growth
